Organism: Homo sapiens
Source: miEAA, NPInter mature

microRNAs (64):
hsa-miR-105-3p, hsa-miR-106a-3p, hsa-miR-106b-3p, hsa-miR-126-3p, hsa-miR-1284, hsa-miR-130a-3p, hsa-miR-130b-3p, hsa-miR-142-3p, hsa-miR-17-3p, hsa-miR-181a-3p, hsa-miR-181b-5p, hsa-miR-181c-3p, hsa-miR-181d-5p, hsa-miR-19a-3p, hsa-miR-19b-1-5p, hsa-miR-200a-3p, hsa-miR-200b-3p, hsa-miR-204-5p, hsa-miR-205-3p, hsa-miR-20a-3p, hsa-miR-20b-3p, hsa-miR-211-5p, hsa-miR-224-3p, hsa-miR-29b-1-5p, hsa-miR-300,
hsa-miR-301a-3p, hsa-miR-301b-3p, hsa-miR-302a-3p, hsa-miR-30a-3p, hsa-miR-30b-3p, hsa-miR-30c-1-3p, hsa-miR-30d-3p, hsa-miR-30e-3p, hsa-miR-3120-3p, hsa-miR-3182, hsa-miR-34c-3p, hsa-miR-3666, hsa-miR-369-3p, hsa-miR-371a-3p, hsa-miR-373-3p, hsa-miR-380-3p, hsa-miR-381-3p, hsa-miR-4262, hsa-miR-4268, hsa-miR-4295, hsa-miR-449a, hsa-miR-449b-3p, hsa-miR-454-3p, hsa-miR-455-3p, hsa-miR-513a-3p,
hsa-miR-519a-3p, hsa-miR-519b-3p, hsa-miR-519c-3p, hsa-miR-519d-3p, hsa-miR-520g-3p, hsa-miR-520h, hsa-miR-526b-3p, hsa-miR-590-3p, hsa-miR-600, hsa-miR-616-3p, hsa-miR-624-3p, hsa-miR-629-3p, hsa-miR-93-3p, hsa-miR-938

microRNA set: ARAP2
